Organism: Homo sapiens
Source: Harmonizome dataset GO Biological Process Annotations 2015
Set type: biological process

Genes (122):
ZP3, JAK3, AIF1, HLA-DPA1, DHPS, IL27, CTNNB1, CTLA4, STAT5A, CD55, PRNP, HHLA2, BLM, IL21, HLA-E, CD276, VCAM1, PNP, TNFSF4, IGF2, CD3E, ADK, IL12B, LILRB1, DNAJA3,
VSIR, IL1B, IL6, IL12A, CCL5, CD80, IL15, NCK2, IGF1, TNFRSF14, HES1, HLA-DMB, TNFSF13B, ITGAL, LGALS3, CD46, IFNG, CORO1A, GLMN, IL6ST, CEBPB, CD1D, CD24, ZAP70, DLG1,
IL18, CCR2, IHH, EBI3, SYK, CASP3, VTCN1, CARD11, BTLA, ZP4, IL20RB, TMIGD2, PRKCQ, ERBB2, HLA-DPB1, SASH3, FOXJ1, RIPK2, SHH, CARMIL2, CLC, IL23A, IL10, TNFRSF21, ZNHIT1,
IL2, FADD, FOXP3, PDCD1LG2, ITCH, PTPN6, HLA-G, IDO1, CBLB, CD209, TNFSF9, EFNB1, IL4, CD59, TGFB1, NDFIP1, PAWR, IL12RB1, IL23R, IL2RA, XCL1, PDE5A, CD86, SFTPD, CD28,
LRRC32, GPAM, PYCARD, CD274, SCGB1A1, NCK1, IRF1, CCL19, RC3H1, SPTA1, STAT5B, BTN2A2, PELI1, TNFSF18, IGFBP2, VSIG4, TNFRSF13C, RIPK3, PTPRC, NCKAP1L, BMP4, TRAF6

Gene list: regulation of t cell proliferation
Any process that modulates the frequency, rate or extent of T cell proliferation. (Gene Ontology, GO_0042129)
Link: http://amigo.geneontology.org/amigo/term/GO:0042129
